Gene list: WDR45L
Species: Homo sapiens
Database: Enrichr library BioPlex 2017
Set type: proteins that physically interact with the named protein or belong to its complex
Resource: http://bioplex.hms.harvard.edu/

Genes (16):
ARRDC1, ASPRV1, BMX, C5orf24, CACNB3, CNPY2, GAS2L1, KCNJ5, KHDRBS2, P2RX5, PLEKHA1, PLEKHO1, PML, RCN1, SARNP, TFAP4
